response to ischemia (GO:0002931)
Homo sapiens, miEAA, GO Annotations indirect mature

microRNAs (489):
hsa-miR-499a-3p, hsa-miR-605-5p, hsa-miR-520f-3p, hsa-miR-6743-5p, hsa-miR-4324, hsa-miR-548c-3p, hsa-miR-3609, hsa-miR-105-5p, hsa-miR-4728-5p, hsa-miR-3191-5p, hsa-miR-1296-5p, hsa-miR-4524b-3p, hsa-miR-155-5p, hsa-miR-484, hsa-miR-378c, hsa-miR-5688, hsa-let-7c-5p, hsa-miR-6799-3p, hsa-miR-6880-5p, hsa-miR-338-5p, hsa-miR-892c-3p, hsa-miR-548am-3p, hsa-miR-6083, hsa-miR-4714-3p, hsa-miR-6809-3p,
hsa-miR-4284, hsa-miR-302a-5p, hsa-miR-130b-3p, hsa-miR-548l, hsa-miR-92a-2-5p, hsa-miR-520d-3p, hsa-miR-92b-3p, hsa-miR-30d-5p, hsa-miR-561-3p, hsa-miR-3126-5p, hsa-miR-5093, hsa-miR-452-5p, hsa-miR-6876-5p, hsa-miR-4325, hsa-miR-520h, hsa-miR-29c-5p, hsa-miR-6790-3p, hsa-miR-676-5p, hsa-miR-6835-3p, hsa-miR-7152-3p, hsa-miR-22-3p, hsa-miR-30c-5p, hsa-miR-301b-5p, hsa-miR-4424, hsa-miR-25-3p,
hsa-miR-377-5p, hsa-miR-4668-3p, hsa-miR-6787-3p, hsa-miR-20b-5p, hsa-miR-103a-2-5p, hsa-miR-4289, hsa-miR-6866-3p, hsa-miR-190a-3p, hsa-miR-3167, hsa-miR-142-5p, hsa-miR-7159-5p, hsa-miR-200c-3p, hsa-miR-505-5p, hsa-miR-6870-3p, hsa-miR-519e-5p, hsa-miR-215-5p, hsa-miR-498-5p, hsa-miR-32-3p, hsa-miR-511-3p, hsa-miR-1827, hsa-miR-139-5p, hsa-miR-4789-5p, hsa-miR-4688, hsa-miR-6515-3p, hsa-miR-204-5p,
hsa-miR-6815-3p, hsa-miR-301a-5p, hsa-miR-574-5p, hsa-miR-6747-3p, hsa-miR-1247-3p, hsa-miR-3664-3p, hsa-miR-6086, hsa-miR-548e-5p, hsa-miR-3173-5p, hsa-miR-2681-3p, hsa-miR-6499-5p, hsa-miR-6514-5p, hsa-miR-4670-3p, hsa-miR-587, hsa-miR-122-3p, hsa-miR-1200, hsa-miR-520a-3p, hsa-miR-5584-5p, hsa-miR-24-3p, hsa-miR-1324, hsa-miR-185-5p, hsa-miR-670-5p, hsa-miR-1207-3p, hsa-miR-3616-5p, hsa-miR-380-3p,
hsa-miR-379-3p, hsa-miR-145-5p, hsa-miR-641, hsa-miR-29b-2-5p, hsa-miR-4438, hsa-miR-410-3p, hsa-miR-4653-3p, hsa-miR-27b-3p, hsa-miR-1207-5p, hsa-miR-409-3p, hsa-miR-548j-3p, hsa-miR-6867-5p, hsa-miR-1251-3p, hsa-miR-6130, hsa-miR-4510, hsa-miR-7-5p, hsa-miR-487b-3p, hsa-miR-302b-3p, hsa-miR-659-3p, hsa-miR-138-2-3p, hsa-miR-5197-5p, hsa-miR-4768-3p, hsa-miR-2117, hsa-miR-218-1-3p, hsa-miR-507,
hsa-miR-519d-5p, hsa-miR-372-3p, hsa-miR-5588-3p, hsa-miR-4660, hsa-miR-16-2-3p, hsa-miR-2114-5p, hsa-miR-3192-5p, hsa-miR-3943, hsa-miR-383-3p, hsa-miR-378a-3p, hsa-miR-29c-3p, hsa-miR-6769a-3p, hsa-miR-20a-5p, hsa-miR-7160-5p, hsa-miR-377-3p, hsa-miR-607, hsa-miR-5703, hsa-miR-4740-3p, hsa-miR-6825-5p, hsa-miR-378d, hsa-miR-571, hsa-miR-485-5p, hsa-miR-4722-3p, hsa-miR-1267, hsa-miR-557,
hsa-miR-4422, hsa-miR-573, hsa-miR-6833-3p, hsa-miR-4678, hsa-miR-4312, hsa-miR-510-3p, hsa-miR-30e-5p, hsa-miR-135a-5p, hsa-miR-1295a, hsa-miR-411-3p, hsa-miR-6127, hsa-miR-3688-3p, hsa-miR-3689a-3p, hsa-miR-6785-5p, hsa-miR-6500-3p, hsa-miR-4752, hsa-miR-4701-5p, hsa-miR-4665-5p, hsa-miR-7853-5p, hsa-miR-4495, hsa-miR-183-5p, hsa-miR-18a-5p, hsa-miR-193b-3p, hsa-miR-382-3p, hsa-miR-421,
hsa-miR-4277, hsa-miR-30b-3p, hsa-miR-640, hsa-miR-17-5p, hsa-miR-8076, hsa-miR-106a-5p, hsa-miR-487a-3p, hsa-miR-6499-3p, hsa-miR-620, hsa-miR-6780a-5p, hsa-miR-6799-5p, hsa-miR-4719, hsa-miR-526b-3p, hsa-miR-4781-5p, hsa-miR-548aj-3p, hsa-miR-214-3p, hsa-miR-1468-3p, hsa-miR-4695-5p, hsa-miR-5007-3p, hsa-miR-6811-3p, hsa-miR-30a-5p, hsa-miR-4638-3p, hsa-miR-625-3p, hsa-miR-7111-5p, hsa-miR-486-3p,
hsa-miR-922, hsa-miR-760, hsa-miR-15b-5p, hsa-miR-6861-5p, hsa-miR-15a-5p, hsa-miR-23a-3p, hsa-miR-9-3p, hsa-miR-3178, hsa-miR-34a-3p, hsa-miR-4690-5p, hsa-miR-6771-5p, hsa-miR-135b-5p, hsa-miR-3921, hsa-miR-6746-5p, hsa-miR-512-5p, hsa-miR-302e, hsa-miR-548p, hsa-miR-548x-3p, hsa-miR-765, hsa-miR-4796-3p, hsa-miR-150-5p, hsa-miR-30b-5p, hsa-miR-181d-5p, hsa-miR-297, hsa-miR-27a-3p,
hsa-miR-6830-5p, hsa-miR-6078, hsa-miR-4525, hsa-miR-6721-5p, hsa-miR-4683, hsa-miR-6129, hsa-miR-186-3p, hsa-miR-93-5p, hsa-miR-3190-5p, hsa-miR-4478, hsa-miR-302c-3p, hsa-miR-629-3p, hsa-miR-4693-5p, hsa-miR-4531, hsa-miR-6733-5p, hsa-miR-7977, hsa-miR-3124-3p, hsa-miR-1304-3p, hsa-miR-766-3p, hsa-miR-520b-3p, hsa-miR-4477a, hsa-miR-5011-5p, hsa-miR-4795-5p, hsa-miR-548ah-5p, hsa-miR-223-5p,
hsa-miR-455-3p, hsa-miR-4715-5p, hsa-miR-302a-3p, hsa-miR-367-3p, hsa-miR-191-5p, hsa-miR-6833-5p, hsa-miR-378b, hsa-miR-130a-3p, hsa-miR-203a-3p, hsa-miR-567, hsa-miR-6506-5p, hsa-miR-4251, hsa-miR-625-5p, hsa-miR-378i, hsa-miR-6883-5p, hsa-miR-627-3p, hsa-miR-3689c, hsa-miR-3613-3p, hsa-miR-550a-5p, hsa-miR-1306-5p, hsa-miR-6851-5p, hsa-miR-515-5p, hsa-miR-764, hsa-miR-6798-5p, hsa-miR-4676-3p,
hsa-miR-16-5p, hsa-miR-7703, hsa-miR-6870-5p, hsa-miR-4472, hsa-miR-4434, hsa-miR-216a-3p, hsa-miR-3924, hsa-miR-646, hsa-miR-6808-5p, hsa-miR-4768-5p, hsa-miR-3689b-3p, hsa-miR-126-5p, hsa-miR-9-5p, hsa-miR-329-3p, hsa-miR-5590-3p, hsa-miR-6834-5p, hsa-miR-146a-3p, hsa-miR-6133, hsa-miR-3926, hsa-miR-4455, hsa-miR-4642, hsa-miR-6791-5p, hsa-miR-26a-5p, hsa-miR-296-3p, hsa-miR-5192,
hsa-miR-4314, hsa-miR-514a-5p, hsa-miR-125a-5p, hsa-miR-146b-3p, hsa-miR-92a-3p, hsa-miR-4306, hsa-miR-4722-5p, hsa-miR-1178-3p, hsa-miR-216b-5p, hsa-miR-4281, hsa-miR-412-3p, hsa-miR-4476, hsa-miR-8064, hsa-miR-211-5p, hsa-miR-3665, hsa-miR-425-3p, hsa-miR-5698, hsa-miR-548n, hsa-miR-520e-3p, hsa-miR-548aq-3p, hsa-miR-422a, hsa-miR-6134, hsa-miR-27b-5p, hsa-miR-125a-3p, hsa-miR-4308,
hsa-miR-302d-3p, hsa-miR-8077, hsa-miR-26b-5p, hsa-miR-1976, hsa-miR-1273h-5p, hsa-miR-4732-3p, hsa-miR-195-5p, hsa-miR-4653-5p, hsa-miR-4644, hsa-miR-505-3p, hsa-miR-5695, hsa-miR-4516, hsa-miR-4646-5p, hsa-miR-3614-5p, hsa-miR-510-5p, hsa-miR-106b-5p, hsa-miR-345-3p, hsa-miR-4723-5p, hsa-miR-5589-3p, hsa-miR-21-5p, hsa-miR-32-5p, hsa-miR-3153, hsa-miR-4695-3p, hsa-miR-4733-5p, hsa-miR-362-3p,
hsa-miR-940, hsa-miR-330-5p, hsa-miR-223-3p, hsa-miR-520g-3p, hsa-miR-4279, hsa-miR-562, hsa-miR-4433a-3p, hsa-miR-544b, hsa-miR-5007-5p, hsa-miR-4736, hsa-miR-4323, hsa-miR-378f, hsa-miR-665, hsa-miR-7844-5p, hsa-miR-876-5p, hsa-miR-3619-5p, hsa-miR-3135b, hsa-miR-4742-5p, hsa-miR-335-5p, hsa-miR-29b-3p, hsa-miR-373-3p, hsa-miR-4698, hsa-miR-181b-5p, hsa-miR-590-5p, hsa-miR-320a-3p,
hsa-miR-513a-5p, hsa-miR-200b-3p, hsa-miR-378e, hsa-miR-761, hsa-miR-7976, hsa-let-7b-5p, hsa-miR-6893-5p, hsa-miR-302f, hsa-miR-5690, hsa-miR-766-5p, hsa-miR-149-3p, hsa-miR-7106-5p, hsa-miR-5087, hsa-miR-3929, hsa-miR-101-3p, hsa-miR-6807-5p, hsa-miR-5580-3p, hsa-miR-124-3p, hsa-miR-4699-3p, hsa-miR-548ae-3p, hsa-miR-7154-3p, hsa-miR-342-3p, hsa-miR-184, hsa-miR-4795-3p, hsa-miR-186-5p,
hsa-miR-188-5p, hsa-miR-326, hsa-miR-128-3p, hsa-miR-193a-3p, hsa-miR-4292, hsa-miR-6739-5p, hsa-miR-125b-5p, hsa-miR-6884-5p, hsa-miR-4803, hsa-miR-3617-5p, hsa-miR-34a-5p, hsa-miR-6875-5p, hsa-miR-619-5p, hsa-miR-4649-3p, hsa-miR-4693-3p, hsa-miR-6732-5p, hsa-miR-4682, hsa-miR-181c-5p, hsa-miR-495-3p, hsa-miR-4291, hsa-miR-6505-5p, hsa-miR-374a-5p, hsa-miR-874-3p, hsa-miR-4435, hsa-miR-4635,
hsa-miR-1277-5p, hsa-miR-6516-5p, hsa-miR-4668-5p, hsa-miR-6880-3p, hsa-miR-4753-3p, hsa-miR-555, hsa-miR-615-3p, hsa-miR-6821-3p, hsa-miR-181a-5p, hsa-miR-133a-3p, hsa-miR-490-5p, hsa-miR-130b-5p, hsa-miR-4633-5p, hsa-miR-3156-5p, hsa-miR-8063, hsa-miR-3934-5p, hsa-miR-219b-3p, hsa-miR-29a-3p, hsa-miR-4319, hsa-miR-142-3p, hsa-miR-3681-3p, hsa-miR-3133, hsa-miR-204-3p, hsa-miR-3617-3p, hsa-miR-6894-5p,
hsa-miR-148b-3p, hsa-miR-494-3p, hsa-miR-548ah-3p, hsa-miR-138-5p, hsa-miR-144-5p, hsa-miR-378a-5p, hsa-miR-7847-3p, hsa-miR-93-3p, hsa-miR-6778-3p, hsa-miR-1285-5p, hsa-miR-4528, hsa-miR-192-5p, hsa-miR-6715a-3p, hsa-miR-1270, hsa-miR-152-3p, hsa-miR-1275, hsa-miR-520c-3p, hsa-miR-4534, hsa-miR-195-3p, hsa-miR-6832-3p, hsa-miR-363-3p, hsa-miR-519d-3p, hsa-miR-548s, hsa-miR-588, hsa-miR-6727-3p,
hsa-miR-4540, hsa-miR-378h, hsa-miR-8082, hsa-miR-539-5p, hsa-miR-5580-5p, hsa-miR-3689d, hsa-miR-3925-3p, hsa-miR-4802-3p, hsa-miR-4447, hsa-miR-491-3p, hsa-miR-645, hsa-miR-5010-5p, hsa-miR-3187-3p, hsa-miR-6779-5p
